Specificity calculated using GINI index vs GTEx
Homo sapiens, Enrichr library Enrichr Users Contributed Lists 2020

Set type: gene lists contributed by users
Resource: https://maayanlab.cloud/Enrichr

Genes (287):
NID2, POPDC2, MYCN, MMP15, RADIL, CBLN2, PLXNA4, DKK2, FGF12, TEK, FOXM1, PIF1, HSPB3, SEMA5A, DCHS1, DACH1, MIR675, CNTN5, FBN2, GTSE1, PPP1R14C, CIB2, UNC45B, COL5A2, RIPPLY3,
NDST4, MEIS2, AJUBA, VCAN, LOXL2, HAND2, ERBB4, ST6GALNAC3, B3GALNT1, TBX20, PKP2, SEMA3A, ADAMTS6, PDK1, RCOR2, FRMD3, COL9A1, ADAMTS7, NKX2-6, TRH, FAT4, CSRP2, RASL10B, SOX11, GCNT2,
ANKRD63, AFAP1L1, TGFB2, SORBS2, FAM171A2, ZNF880, HUNK, PTGES3L, ADAMTS20, MYLK3, FBXL7, ZNF469, ADAM11, BMP7, SPSB4, POSTN, SLC8A1, SYTL5, HAPLN1, RRAD, SLC45A2, PTTG1, FILIP1, CRB2, RCSD1,
TBX5, TMSB15A, HAS2, TSPAN18, PTPRD, RBM24, CBX2, B4GALNT3, PTTG2, GDF6, CDH2, SMO, XKR5, MEST, HPDL, RNF207, IQGAP3, BMP5, FPGT-TNNI3K, EMCN, IGF2BP2, TRIM55, TIE1, TANC2, RBM20,
MYH7B, LBH, MDFI, GPR22, KDR, ANO4, ECSCR, SOX4, PTN, HMGB3, MYL3, FJX1, HBE1, MMP16, ETV1, SEMA5B, SCT, MARCKSL1, HAND1, ZSCAN10, KCNE5, NPR3, SGPP2, POPDC1, UBE2C,
SLC27A6, HOXB1, HMGA2, TPM1, KIF20A, PABPC4L, NHSL1, AFP, FSD2, CTNNA3, CRIP1, FKBP10, SH3BGR, CACNA1G, IRX4, BRINP3, TENM3, PPP1R3C, ALPK2, JPH2, NTN3, PPARGC1A, ITGB1BP2, FRAS1, PRICKLE1,
SNCAIP, MYL7, PXDN, PCDH18, PLEKHA7, ROBO2, CORIN, IGDCC3, COL2A1, CLDN6, CENPM, DPF3, PRSS35, KCNH7, RNF150, PCDH20, GPC6, ITGA9, TULP1, GPRIN3, MYOCD, GATA5, KCNA6, FGF16, HCRTR2,
NKX2-5, HCN4, EMILIN2, BAMBI, KIF26B, MMP11, DACT1, RAMP2, CDH11, CA14, CRIPTO3, BZW2, SNTA1, SMPX, NXPH2, FZD2, CRIPTO, IGF2, PTTG3P, COL26A1, RIMKLA, NPPC, UNC5C, CPXM1, SMAD6,
DPYSL4, ROR1, ADAMTS12, MPPED2, HEY1, N4BP3, F2RL2, SKIDA1, FREM2, KLHL13, FZD1, TNFRSF19, IGSF3, ZBTB8B, TMEM163, CGNL1, FHOD3, KISS1, NES, SFRP1, LYPD6, F2R, SPHKAP, ST8SIA2, GATA6,
VANGL2, NAV1, MIXL1, DPPA4, WNT11, MFAP2, CNTN6, EFNA5, TNNI3K, COL6A6, FGF18, ANLN, SIPA1L2, HEY2, EFNB3, NCAM1, BMPER, LAPTM4B, NREP, COLEC11, CCDC8, STK39, MDK, GPX8, GJA5,
SLC35D3, GLP1R, MTUS2, FGF23, MYL4, NOG, GATA4, E2F8, RASGRP3, PLAC1, ARSI, MEX3A, ADAMTS19, SMYD1, FITM1, E2F1, FREM1, CKAP2, LRRC10, CCDC141, HSPB2, DGKI, DPYSL3, LRRC55, ADAM19,
MDH1, HBZ, GJA3, IL1RAPL1, FSTL1, HACD1, ZFP57, ZNF521, SHD, ADAM23, ACTC1, LPAR4
